# cell morphogenesis (GO:0000902)

Organism: Caenorhabditis elegans
Source: WormEnrichr library GO Biological Process GeneRIF Predicted zscore
Set type: genes predicted for the term from their co-expression with genes already linked to it

Genes (200):
myrf-2, col-76, dpy-21, gldi-9, fmil-1, lrk-1, sdn-1, Y64G10A.7, cdh-4, afd-1, magi-1, tln-1, C09F9.2, F11D5.1, blmp-1, dpy-17, bed-2, mab-20, vab-3, tag-278, B0198.3, unc-44, crb-1, syg-2, lron-1,
Y75B8A.6, ptp-3, zoo-1, chd-7, let-526, atgp-1, apa-2, lam-3, lron-11, noah-2, F53B3.5, cdh-3, slo-1, cnt-2, elks-1, epi-1, toca-1, rsf-1, mig-10, rga-9, ddr-1, cutl-28, unc-5, sma-1, lin-17,
ebax-1, ncx-3, jmjd-3.1, unc-6, W03G11.4, igcm-1, sor-1, gogo-1, agr-1, lit-1, tol-1, tsp-14, W01C8.5, mig-6, madd-2, ztf-6, noah-1, ptrn-1, F52G3.1, Y39G10AR.11, kal-1, unc-70, daf-3, attf-4, lin-59,
T28D6.4, ajm-1, sup-37, zfp-1, ten-1, igcm-3, F43B10.1, dgn-1, ftt-2, pha-4, frm-5.1, sup-26, T19C4.1, hst-3.2, apl-1, sec-16A.2, unc-53, cam-1, aat-3, alg-1, ptr-25, col-121, src-1, egl-46, syd-9,
ddr-2, dex-1, mig-15, rig-1, D2005.6, dpy-27, lgl-1, chd-3, unc-83, F10G8.8, scd-1, rgl-1, F46H5.4, chts-1, lrch-1, sma-9, unc-33, fln-2, dep-1, gei-8, rpm-1, col-99, plx-2, dys-1, din-1,
mig-38, gei-4, eat-20, daf-19, pdi-2, C11E4.6, ifa-3, F47G4.4, vab-1, grdn-1, ncam-1, atf-2, hum-4, miz-1, set-19, unc-112, coh-1, cbp-1, hbl-1, hlb-1, gap-2, F14B8.5, mec-8, nsy-1, C06E7.4,
dip-2, fmi-1, ldb-1, nlr-1, ceh-20, set-16, syg-1, C06B8.7, cdh-5, hsp-3, syd-2, jac-1, sax-3, zag-1, lam-1, dpy-22, rrc-1, spc-1, egl-30, rga-2, hmr-1, efn-4, sym-1, ced-11, pat-3,
cdh-1, R09E10.5, unc-73, ttx-1, toe-4, R03H10.2, unc-84, ttyh-1, C08G9.2, F14B4.1, nab-1, dlg-1, klc-2, zfh-2, K09F5.6, cdh-9, gpb-1, ptp-1, shn-1, clec-78, lrp-2, lam-2, osg-1, ZK287.1, ephx-1
